Organism: Caenorhabditis elegans
Source: Alliance of Genome Resources disease annotations
Evidence codes: IEA electronic annotation

Associated genes (1):
- tag-335 (Mannose-1-phosphate guanylyltransferase catalytic subunit beta): implicated via orthology, IEA based on GMPPB (Hsa)

Disease: congenital muscular dystrophy-dystroglycanopathy type A14
A congenital muscular dystrophy-dystroglycanopathy type A that has material basis in homozygous or compound heterozygous mutation in in GMPPB on 3p21.31.
Identifier: DOID:0111233
Synonyms: congenital muscular dystrophy-dystroglycanopathy A14; congenital muscular dystrophy-dystroglycanopathy with brain and eye anomalies type A14; MDDGA14; muscular dystrophy-dystroglycanopathy (congenital with brain and eye anomalies), Type A, 14; Walker-Warburg syndrome or muscle-eye-brain disease, GMPPB-related
Parent terms: is a congenital muscular dystrophy-dystroglycanopathy type A
